industrial
Homo sapiens, Harmonizome dataset GeneRIF Biological Term Annotations

Set type: biological term
Association: gene-biological term associations from literature-supported statements describing functions of genes
Measurement: association by literature curation

Genes (7):
- CAT (catalase)
- CHRFAM7A (CHRNA7 (exons 5-10) and FAM7A (exons A-E) fusion)
- GPT (glutamic--pyruvic transaminase)
- GSTM1 (glutathione S-transferase mu 1)
- NQO1 (NAD(P)H quinone dehydrogenase 1)
- THRA (thyroid hormone receptor alpha)
- THRB (thyroid hormone receptor beta)
